Organism: Homo sapiens
Source: Human Phenotype Ontology gene annotations

Genes with this phenotype in their diseases (2):
- CCBE1 (collagen and calcium binding EGF domains 1): Hennekam lymphangiectasia-lymphedema syndrome 1 (OMIM:235510)
- FAT4 (FAT atypical cadherin 4): Hennekam lymphangiectasia-lymphedema syndrome 2 (OMIM:616006)

Phenotype: Pericardial lymphangiectasia
An abnormal dilatation of lymph vessels in the pericardium.
Identifier: HP:0005183
Parent terms: is a Abnormal pericardium morphology; is a Lymphangiectasis
